Organism: Homo sapiens
Source: Enrichr library Rare Diseases GeneRIF Gene Lists
Set type: genes associated with a disease
Resource: https://www.ncbi.nlm.nih.gov/gene/about-generif

Genes (72):
- PIK3CD (phosphatidylinositol-4,5-bisphosphate 3-kinase catalytic subunit delta)
- NUP98 (nucleoporin 98 and 96 precursor)
- MRTFA (myocardin related transcription factor A)
- KITLG (KIT ligand)
- ABCB1 (ATP binding cassette subfamily B member 1)
- MIR99A (microRNA 99a)
- SETD1B (SET domain containing 1B, histone lysine methyltransferase)
- EIF5A (eukaryotic translation initiation factor 5A)
- MYB (MYB proto-oncogene, transcription factor)
- MMP9 (matrix metallopeptidase 9)
- GATA2 (GATA binding protein 2)
- JAK3 (Janus kinase 3)
- MNX1 (motor neuron and pancreas homeobox 1)
- DYRK1A (dual specificity tyrosine phosphorylation regulated kinase 1A)
- ABCG2 (ATP binding cassette subfamily G member 2 (JR blood group))
- MECOM (MDS1 and EVI1 complex locus)
- RAP1GAP (RAP1 GTPase activating protein)
- AKT1 (AKT serine/threonine kinase 1)
- IL11 (interleukin 11)
- NFE2 (nuclear factor, erythroid 2)
- PRAME (PRAME nuclear receptor transcriptional regulator)
- MPL (MPL proto-oncogene, thrombopoietin receptor)
- PICALM (phosphatidylinositol binding clathrin assembly protein)
- VIP (vasoactive intestinal peptide)
- LOX (lysyl oxidase)
- ITGAL (integrin subunit alpha L)
- SOCS3 (suppressor of cytokine signaling 3)
- ETS2 (ETS proto-oncogene 2, transcription factor)
- TRIB1 (tribbles pseudokinase 1)
- KIT (KIT proto-oncogene, receptor tyrosine kinase)
- GATA1 (GATA binding protein 1)
- PML (PML nuclear body scaffold)
- ABCC4 (ATP binding cassette subfamily C member 4 (PEL blood group))
- GNLY (granulysin)
- GLIS2 (GLIS family zinc finger 2)
- MIR99AHG (mir-99a-let-7c cluster host gene)
- SLC2A1 (solute carrier family 2 member 1)
- NFATC1 (nuclear factor of activated T cells 1)
- A4GALT (alpha 1,4-galactosyltransferase (P1PK blood group))
- PTGIR (prostaglandin I2 receptor)
- KMT2A (lysine methyltransferase 2A)
- TAL1 (TAL bHLH transcription factor 1, erythroid differentiation factor)
- RHOD (ras homolog family member D)
- CBFA2T3 (CBFA2/RUNX1 partner transcriptional co-repressor 3)
- MIR125B2 (microRNA 125b-2)
- ANP32A (acidic nuclear phosphoprotein 32 family member A)
- SUMO3 (small ubiquitin like modifier 3)
- CD36 (CD36 molecule (CD36 blood group))
- TGFB1 (transforming growth factor beta 1)
- CBS (cystathionine beta-synthase)
- SOCS1 (suppressor of cytokine signaling 1)
- CSF1R (colony stimulating factor 1 receptor)
- MAP3K9 (mitogen-activated protein kinase kinase kinase 9)
- SKI (SKI proto-oncogene)
- RBM15 (RNA binding motif protein 15)
- RUNX1 (RUNX family transcription factor 1)
- ERG (ETS transcription factor ERG)
- RBM6 (RNA binding motif protein 6)
- MIR125B1 (microRNA 125b-1)
- NFKB1 (nuclear factor kappa B subunit 1)
- TFRC (transferrin receptor)
- JAK2 (Janus kinase 2)
- CCND2 (cyclin D2)
- TNFRSF11B (TNF receptor superfamily member 11b)
- FLT3 (fms related receptor tyrosine kinase 3)
- VIPR1 (vasoactive intestinal peptide receptor 1)
- ETV6 (ETS variant transcription factor 6)
- MYL9 (myosin light chain 9)
- CXCL12 (C-X-C motif chemokine ligand 12)
- SRF (serum response factor)
- MIR100HG (mir-100-let-7a-2-mir-125b-1 cluster host gene)
- ESR1 (estrogen receptor 1)

Set: Acute megakaryoblastic leukemia
